Set: axon initial segment
Species: Homo sapiens
Database: Harmonizome dataset GO Cellular Component Annotations
Description: Portion of the axon proximal to the neuronal cell body, at the level of the axon hillock. The action potentials that propagate along the axon are generated at the level of this initial segment. (Gene Ontology, GO_0043194)
Link: http://amigo.geneontology.org/amigo/term/GO:0043194
Set type: cellular component
Association: gene-cellular component associations from curated gene annotations
Measurement: association by literature curation

Genes (10):
ANK3, BIN1, CCK, KCNQ2, KCNQ3, NFASC, NRCAM, SCN1A, SCN8A, SPTBN4
